olfactory bulb interneuron differentiation (GO:0021889)
Mus musculus, miEAA, GO Annotations indirect mature

microRNAs (24):
- mmu-miR-141-3p
- mmu-miR-592-5p
- mmu-miR-7b-5p
- mmu-miR-124-5p
- mmu-miR-124-3p
- mmu-miR-3065-5p
- mmu-miR-466d-5p
- mmu-miR-466l-5p
- mmu-miR-26a-5p
- mmu-miR-200a-3p
- mmu-miR-136-5p
- mmu-miR-146a-3p
- mmu-miR-466k
- mmu-miR-1192
- mmu-miR-181a-5p
- mmu-miR-495-3p
- mmu-miR-5126
- mmu-miR-17-5p
- mmu-miR-669b-5p
- mmu-miR-541-5p
- mmu-miR-466i-5p
- mmu-miR-466q
- mmu-miR-466n-5p
- mmu-miR-669n
